microRNA set: Adenosquamous Pancreas Carcinoma
Species: Homo sapiens
Database: miEAA, HMDD precursor

microRNAs (3):
hsa-mir-181a-2, hsa-mir-21, hsa-mir-27a
